# PMC6053425-41467 2018 5258 MOESM20 ESM.xlsx-Overlap Nvs87y DREAM MMBFoxM1-Unnamed 1 KCNIP3

Organism: Homo sapiens
Source: Enrichr library Rummagene transcription factors
Set type: gene sets mined from supplementary tables of open-access papers
Resource: https://rummagene.com/

Genes (73):
CIT, PTTG1, KIF23, NEK6, ZNF830, KIF2C, CDCA5, SPC24, CDC25A, CHMP1A, CCNB2, CDC25C, NDC80, CEP55, AURKA, RUVBL1, VCPIP1, BUB1B, ESPL1, KIF18A, RCC1, NEK3, NCAPG2, FSD1, FBXO5,
MAD2L1, STAG2, KNTC1, PTTG2, CCNB1, BIRC5, MAPRE2, CDK2, NUF2, SGO1, CDCA8, EML4, ERCC6L, DLGAP5, HELLS, NDE1, PBK, CDCA2, NEK2, HAUS8, ANLN, PES1, MAD2L2, LRRCC1, CENPV,
MAPRE1, ZC3HC1, NUP37, CDC20, NCAPD2, CCNA2, TENT4B, BUB1, PTTG3P, HAUS4, SUGT1, BORA, TPX2, PLK1, KIF22, KIF15, SPAG5, CDK1, RGS14, OIP5, SKA3, KATNA1, CCNG2

Study: PMC6053425
